Organism: Dictyostelium discoideum
Source: Gene Ontology annotations
Aspect: cellular component
Evidence codes: IBA biological aspect of ancestor

Genes annotated directly (3):
- prsA (phosphoribosyl pyrophosphate synthetase): part of, IBA
- prsB (phosphoribosyl pyrophosphate synthetase): part of, IBA
- prsC (phosphoribosyl pyrophosphate synthetase): part of, IBA

GO term: ribose phosphate diphosphokinase complex
A protein complex having ribose phosphate diphosphokinase activity.
Identifier: GO:0002189
Synonyms: phosphoribosylpyrophosphate synthetase complex; PRPP synthetase complex
Parent terms: is a transferase complex, transferring phosphorus-containing groups
